# establishment of viral latency (GO:0019043)

Organism: Homo sapiens
Source: miEAA, GO Annotations indirect mature

microRNAs (2):
- hsa-miR-146a-5p
- hsa-miR-762
